Organism: Homo sapiens
Source: ChEA3, Enrichr query co-occurrence library
Content: the 300 genes that most often appear with the factor in gene lists submitted for enrichment analysis

Co-occurring genes (298):
AURKB, CACNA1A, ATF3, FOXJ1, EGR1, GDF15, FZD9, CELSR1, CHD6, NPTX2, PTP4A3, RORA, CXCL10, NCOA3, SLC6A2, MAFB, TINAGL1, MDGA1, LPAR1, E2F7, COL2A1, FOS, PXDN, NPPC, MLF2,
EBF3, LRIG1, INSM1, WNT7B, RHBDL3, COL1A1, CYP1B1, PLPPR3, CUX2, MKI67, DLEC1, BHLHE40, HOOK1, MYB, ADM, CHST8, S100G, NAV2, CCNO, CADPS2, HHAT, LHX4, MRTFA, HES6, STC2,
MYBL2, SFRP1, C1QTNF1, BMP7, LHFPL3, HOOK2, CXXC1, WNT3A, BIRC5, TBX3, MMP25, LRP2, LHX2, CPA4, CYP26B1, ONECUT2, CCNA1, ZIC2, GLI2, EYA2, GRIK3, KIT, FOXC1, UNC5A, LOXL2,
VSIG2, CDKN1A, GATA3, THBS1, CDK1, RRM2, EGR3, LMX1B, SOX11, RGS16, EGR2, FANCA, CXCR4, FGFR2, MAPT, CHEK2, CRABP1, ECEL1, SERPINB8, PITX2, CASZ1, MNX1, ANK1, LGALS12, EFNA5,
KCNQ1, LFNG, NEUROG2, MELTF, LEF1, DPYSL5, FGFR3, PPP2R2C, POU4F1, NFIA, PRDM16, RET, MELK, PTPRU, ESPN, FGFR1, LAMA1, IGF2, IGFBP3, NR2F1, UHRF1, CCN1, WNT4, EN2, CDKN1C,
SYT7, SLIT3, GBX2, HECA, INHBB, LINGO1, NRXN2, COL13A1, ETV4, OSER1, NOL3, E2F8, MT2A, CLU, BCL11A, FADS1, FOXA1, DDR2, SP5, WNT11, NEUROG1, IRX3, EOMES, CDH23, ASCL1,
KIF26A, NFASC, MLXIPL, GPM6A, GFRA1, NR5A2, SFRP2, CDC20, FLNC, FAM167A, PAX6, KLF4, IGDCC3, EPAS1, KCNG1, COL9A2, MOCOS, TFAP2C, UBE2C, RUNX1T1, TGFBR3, KLF15, TBX1, DISP3, FOSL2,
WNT5B, ATOH8, TMEM132E, GREB1, SMOC1, ADGRV1, FST, TOX2, PAX7, BCL11B, SIX1, NEURL1, E2F2, CENPF, DLL4, TMEM54, CACNA2D3, GRID1, SGK3, FOXD3, RHOU, DPYSL2, WNT3, SLC27A2, PRMT8,
SPC24, ID4, NGFR, GADD45B, KIF26B, LRP1B, COL5A1, SLC1A2, HOOK3, LHX5, EEF1A2, EBF4, BCAN, EMX1, CCND1, LPL, SGK1, NUF2, NKAIN1, EGFR, NTN1, IGF2BP1, PACSIN1, KCNB1, FOXM1,
PAX2, PPARG, NR2F2, NRP1, UNC5B, GADD45G, ALDH1A3, MECOM, ELAVL2, PDK4, TENM4, SORL1, BDNF, SLC7A5, NTRK2, GALNT14, LONP1, RASD1, MMP9, SOX2, NXPH4, GAS1, ADGRB1, PRPH, SMIM29,
TP73, GPRC5A, ECT2, REXO2, MN1, TOX3, ASF1B, TK1, PBK, ABAT, ZBTB7C, ETV5, TESC, FN1, FSCN1, FOSB, ZBTB16, CORO2B, DEPDC1B, SIM2, SIX2, KIF20A, CDH4, PRKCSH, CXCL12,
PCOLCE2, GPC3, SOCS3, GAD1, NEUROD1, ELAVL3, TIMP3, NRCAM, GNG4, GATD3, SLC47A1, PLXNA2, CPNE1, RAP1GAP2, RTN1, SP8, MB, SALL3, DKK1, CYP26A1, IGFBP5, KIF1A, ATP1A3

Transcription factor: FOXN4 (forkhead box N4)
